TG(22:1(13Z)/18:3(6Z,9Z,12Z)/20:2n6)
Homo sapiens, Harmonizome dataset HMDB Metabolites of Enzymes

Link: http://www.hmdb.ca/metabolites/HMDB51684
Set type: metabolite
Association: protein-metabolite associations by manual literature curation
Measurement: association by literature curation

Genes (34):
APOA1, APOA4, APOA5, APOB, APOC3, APOE, CD36, CEL, CES1, CETP, CPT1A, CPT1B, CPT2, DGAT1, DGAT2, LIPA, LIPC, LIPE, LIPF, LIPG, LPL, MGLL, MOGAT1, MOGAT2, MOGAT3,
MTTP, P4HB, PLB1, PNLIP, PNLIPRP1, PNLIPRP2, PNPLA3, PNPLA4, SLC27A1
